# MP_ABNORMAL_ALLANTOIS_MORPHOLOGY

Organism: Mus musculus
Source: MSigDB 2026.2.Mm, Mammalian Phenotype Ontology

any structural anomaly fetal membrane which contributes to the formation of the umbilical cord and placental blood vessels

Members (110):
Acvr1 Afdn Alg10 Alg6 Arhgef7 Axin1 Bmp4 Bmp8b Brca2 Ccnf Cdnf Chmp5 Chp1 Chrd Commd1 Crb2 Csk Ctdnep1 Ctnnb1 Cubn Dab2 Dad1 Dbn1 Ddx11 Elof1
Enpp2 Erf Faf2 Fgf8 Fgfr1 Fgfr2 Foxf1 Furin Gjb3 Gm42742 Gnpnat1 Got2 Gt(ROSA)26Sor Gtf2i Gtf2ird1 Hand1 Hdac1 Hgs Hira Hnf4a Hsd17b12 Hus1 Ift172 Ints15 Ipo9
Itga4 Kdr Krit1 Ldb1 Lhx1 Lin9 Lmo2 Mixl1 Mrpl22 Mrpl3 Mrpl44 Mrps18c Mrps22 Mtap Nckap1 Ndufb5 Nhlrc2 Nodal Nr6a1 Otx2 Paxip1 Pdpk1 Pigq Plpp3 Ppox
Prkci Pten Ptk2 Ptpn11 Ptprb Pxn Rapgef2 Rasip1 Rbm14 Rnaseh2b Rtel1 Rybp Slc30a9 Slc31a1 Smad1 Smad2 Smad5 Spring1 Supt20 T Taf13 Tbx4 Tfap2c Tjp1 Tmed2
Tra2b Tsix Ubr5 Uggt1 Uhrf1 Vcam1 Wasl Wnt3 Zfp568 Zic3

Exact source: MP:0001726
